Organism: Homo sapiens
Source: Harmonizome dataset JASPAR Predicted Human Transcription Factor Targets 2025
Set type: transcription factor
Association: target gene-transcription factor associations predicted using known transcription factor binding site motifs
Measurement: association by computational motif search

Genes (2321):
H4C15 TMEM225B H3C7 PMEL PLN H2BC4 SLCO1B1 ABCB1 PRPSAP2 OR5D18 RFLNB GPRC6A SLC38A1 CYP3A7-CYP3A51P CYLC1 PCDHA2 OR5M3 TCEAL9 RPGRIP1 TEX47 PIK3C2G SH3RF2 OR5B3 TMPRSS11B ACY1
CCDC172 VTA1 FMC1-LUC7L2 TPD52L1 OR52E5 F13B MICAL1 CD101 CDC73 FRS2 UBTFL1 WFDC13 TMEM207 CYLC2 CDCA7 KLRC3 EPHX4 RGS18 LIPH LRRC9 PCDHA11 BUB1B-PAK6 CLDN10 GYPE ZNF577
OR51F1 DSCAM OR8U1 FAM25G IFNA13 IL3RA CCDC66 ENTHD1 LRP10 OR4F17 NUP205 GULP1 TASOR2 EYA1 GABRP CRISP2 FAM110A ABCA9 PCDHA4 PCDHA1 EFCAB13 GTPBP8 TRMT9B MFSD11 RNASE9
RAB2B NR5A2 FER SPTA1 FMO4 LYRM7 SCIN CFH STX19 PYROXD1 OR11H6 PLPP6 OR14J1 OR4A16 UTS2 ANKUB1 OR9A2 OPN1MW3 CXCL10 ASMT ZNF562 VDAC2 OR51I2 ZNF546 CLNK
OR51Q1 DKK2 NMUR2 EMC1 DEFB112 SLC18A1 EIF2S3B KMO CDC42EP5 ZNF80 H2AC11 FCGR1A GFI1B PTTG2 SPC25 SPDYE8 GRAP2 CEACAM21 TMEM35A CLEC4A CD99 IL9 DNASE1L3 ADAMTS12 OCLN
GALNT3 IL18RAP BNIP3L PCDHA8 SRFBP1 IFNG GPR65 COPS3 CSAG2 GMNC OR56B1 IRF1 OR2G6 WFDC10A CUBN GALNTL6 BRMS1L AGR3 ZNF664 SSBP1 PYDC2 ABCB11 RGS21 AFF1 DUT
SSR3 PCDHGA5 DEFB109B SPDYA CSTA LEPROTL1 SAMD9L CASP5 DYNLT5 SSPN GNE DEFB113 OR6C3 IBSP SMPX LPL TAB2 ATP2C1 NMBR LRRN4CL OR56A4 FBXO40 COX8C NME9 OR2B6
SH3BGRL ADAMTS4 TMEM67 SRP54 NTNG2 PCDHB11 MAGEB5 OR12D2 FKTN LRRC51 CTSV ECM2 ZNF750 KRTAP1-5 TMEM72 MSANTD3 COMMD3-BMI1 OR2A4 HTR5A SOAT1 RTL9 REPIN1 ACR CDH18 RBBP8
OR13A1 TM4SF18 DZIP3 OR4C6 R3HCC1L MIER3 LMAN1 MAGEB3 RHOF MPP7 CLRN3 CLEC1B RSPH14 CCDC80 FCRLB GDF10 FAM209A OR8K5 SEM1 FOLR2 STEAP2 IFNA2 NPIPB7 COLEC10 CFAP91
RIMBP2 TSLP METAP2 RGL4 HLA-DQB2 OR1L8 AKAP14 CUL1 PBLD IMPG2 GPNMB GALNT8 KCNJ16 COX7B ZSCAN9 GLMN OR6C68 PCNX4 APOH FGF13 SEPTIN14 ARGFX TMOD1 ITFG1 FKBP1C
SELENOP RPP30 TOX4 PRR16 ZNF460 GDNF ZNF790 OR6C74 OIP5 HPGDS AKR1C1 KRTAP19-5 CARHSP1 OR8D1 SLC35A5 LGALS16 OR10G4 TMPRSS2 GLB1L3 CSTPP1 ADHFE1 PAGE2B GBP5 KRTAP22-2 SNX2
COL4A2 GSTM4 EQTN UFL1 TRHDE GBP4 TTC5 COL5A2 ANXA10 DIO2 NR2F2 ACKR4 OR2F1 ATXN1L COX7A2 MMP27 OR4F15 EVI5 IFNA16 PIK3CG GCLC DEFB125 G3BP2 PACRGL KLHL24
PMPCB DEFA4 DCN KCNRG OR8J3 RNASEH2B OR4S2 CD200R1 ASIC2 ZBTB8A MUC15 RAD52 ERC1 SPATA31F3 ADCYAP1 XIRP2 CXXC5 OTOGL SPMIP7 ZKSCAN8 SERTM1 NPRL3 OR5AS1 YY1 RNASE8
SPATA31A1 SPATA31A7 SPATA31A5 SPATA31A6 ARMCX5-GPRASP2 NLRP2 EHHADH FMO1 SEMA3A STMN2 BPNT1 ROS1 BTN3A3 FAM177B SAA2 AP4S1 NBPF4 ADAMTS6 MAGED1 IFNA1 TCP11X1 HOMER2 TLR10 CDH11 DAOA
FIG4 CCR5 GAPDHS OR2C3 HSD3B1 PCDHGA10 KLHDC1 TRIM39-RPP21 PPIG PCDHA5 CASP8 PTPMT1 TDG UQCC6 MALRD1 ACADM PRKG1 NUDT19 CEP162 UGT2B10 ANGPTL5 TTC23L ZACN MTRFR SULF1
RHBDD1 LRRC70 RYBP OR6A2 TAF13 CNTLN IL36RN KERA KRTAP9-1 RNLS SCN3A FYCO1 FAM199X USP43 SMIM30 BCHE CLCN5 CWC22 ARMS2 TM9SF4 RFTN2 TRMT2B TRIM26 ADGRF1 UBN1
AHSA1 RMDN2 SOX30 KLF11 ZRANB2 CCNYL1 PCDHGC3 LYVE1 AAR2 DHRS7 A4GNT TRIM59 UNC45A ATP23 SLC29A1 XBP1 OXSM TAFA1 MTTP AKAP17A TCEAL7 STARD5 LUC7L2 CCDC62 GABPA
LRRC53 ZC3HC1 LUM SLC5A12 HLA-DOA NEXN CNTNAP4 SOCS4 PLAC8 WDR72 AGPAT5 TCEAL6 PVRIG NEGR1 GJE1 ZNF595 PCDHB16 CCNG1 MRPL37 LDLR DNAJC16 S100PBP SCN7A ACOX3 CATSPERT
MYC GYG1 KLRC4-KLRK1 CALCOCO1 CXCL13 SPART CRYAB NUCB1 MRPL10 LRRC46 PECAM1 ZP2 DGAT2 NAGK TXNIP ELP3 GEMIN2 OR13C9 IFT122 KRTAP19-8 ARHGAP29 PTAR1 OR4B1 DIAPH3 ERICH2
ASDURF LTBP1 APLP1 CFLAR ZNF396 ACOD1 NXF3 KIF4A RNASE6 NAA15 SOX6 PGBD1 KYNU SYNPR SOAT2 RAB12 CRBN SLC1A3 SRPK2 YKT6 OR2M3 BBX OGFOD1 EXOSC10 DUSP28
AASDHPPT DNAJC13 CDK8 CDK15 CLEC6A CLDN2 SLC26A3 SLC22A6 SNRPF OS9 KDM5D EXTL2 SLC30A7 WWTR1 BTN3A1 CFAP161 EXOC5 GOLPH3 ASPN CCDC169-SOHLH2 AKR1A1 AARS2 CD22 PLXDC2 SNORC
DYDC2 PLEKHB1 SLC25A26 HIGD2A NOP16 EPB41 MAGED4 CAV1 RAB11A TCN1 FBXO34 S100B PPIP5K2 RERG NF1 MED13 ATXN7L2 PPM1E ARL14 ANKRD55 ARL4A GPR107 HYAL4 FAM229B CD274
AADAC GNAI3 CCDC141 ASB14 GXYLT1 RNF148 ZUP1 CCDC182 PPP1R36 AOAH ZNF410 OR14A16 TEKTL1 CDH20 LCA5L CAAP1 MRPL47 NDUFB5 HS6ST3 OR7D4 PCDHB10 NOAZFP ZPBP TMEM102 ZNF766
OR51A7 SPATA17 LRTOMT SLC16A9 RFXAP CP KLHL15 TFEC SPPL2A CFHR5 PYY NAGS JCHAIN OR2A25 MDFIC2 PAGE2 CHAMP1 ARF4 CRYGS LYRM1 GPR82 TRDN TNFRSF19 CUL5 TRAM1L1
PLA2G4A SMIM10L1 CEPT1 THG1L SERTM2 GALNT5 ZNF345 ST8SIA1 DCUN1D1 TIMM50 TCAIM CDPF1 TEAD1 HSFY2 KIR2DL4 POLR2K KLHL40 DDX53 ZNF843 ALDH3A2 LCE4A COPS2 ZNF66 PIBF1 GLYAT
XRCC4 MBIP GTF2E1 ICOS SLC39A12 NANOS3 IFNA7 TVP23C-CDRT4 CENPW KIF20B CACNA1F SEPHS2 SF3B3 COG4 BAZ2B SPINK13 IFIT3 GPR85 IST1 SEC22B GPHRA SKP1 MPP4 ZFC3H1 DDX43
OR4C16 C4BPA TRIM40 IFNA14 PRDX5 TRIM51 EBF2 RNF138 SLC6A13 CILK1 AKAP9 CPHXL PRPS1L1 ZNF268 ZNF486 OR8H1 RHCE TFAP2D MTRF1L OR8B12 HLA-DMB SPTSSA LCT OR4C46 IL11RA
OGFOD2 ARHGEF2 REG4 EYS HERPUD2 FGF7 RAD9B IDS OR5L1 CARD16 PFN2 MTRES1 HINT1 SLC30A10 PCDHB14 BROX ERH PCNA FERRY3 TMEM202 OR2F2 FAM219B ZNF2 TMEM128 ZNF609
MED4 NRAS GPR171 CLEC4E ANKRD37 EXOSC9 TBC1D21 CLDN1 TRNT1 IL5RA PCDHGA9 CSNK2A2IP OR5H1 AKAP4 PFKM TRAPPC2L RNF144B TECRL SLC22A5 NR2C1 ANGPTL3 PCDHA12 TTK PRPF3 CNOT2
BZW1 SPAG6 HSD3B2 PPRC1 ESCO2 SERPINB10 BLK ATP6V1G3 CZIB URGCP-MRPS24 PKD2L2 SLC13A4 SNX12 SPATA31C1 NUSAP1 AOX1 HLA-DPA1 COA4 B3GLCT PCYOX1 IFITM2 AHR LRRK2 USP32 PM20D1
FNIP2 KPNA6 GOSR1 TTLL4 DECR1 CRHBP OR1L3 SLC2A11 MCM10 FHL5 TAC1 NDRG1 TAF2 SRC MOCS1 PLPPR2 MRPS10 INSYN2B FETUB HIPK3 THOC2 SLC48A1 PLEKHG1 ABCA10 KRTAP20-4
PNLIPRP3 ZCCHC13 NEBL SPRY1 MYCBP RBP7 GZMK ZNF679 TRIM49 RBM7 ALG10B CENPC GARIN1A TBC1D31 DLGAP5 ARMCX3 RPAP1 ARF6 NBPF6 UTP6 MTAP OR10R2 CENPF MBTPS2 TNFRSF11B
OR4C13 SERPINB8 PLEKHM1 SPRY3 CAPZA3 PSMF1 SEC24C MMRN1 OR5B12 COX7A2L PREX2 MT1HL1 LRRC28 TTC23 GABRA1 GNG2 SPRR2E KRTAP19-7 PCDHA6 TMPRSS15 TCEAL1 OR6C76 MRO AP3S1 CSTL1
OR5B2 UTP11 TRIB3 EXOSC5 ZNF892 TEX50 MAPT HTR2B FAM174A IFNK POLR3E ARL17B OR7A17 SPMAP2L CFAP126 KCNJ10 IFNA21 LRRFIP2 PSMA3 TRPS1 OR8K3 GSPT2 GYPB CENPQ MMUT
PIK3CA RDH8 OR6C2 TRUB1 STING1 TAX1BP1 SERF1A SERF1B GBP2 FAM162A OR2D3 DLC1 STON1 SLC38A4 GNAO1 SLC10A2 UTP3 SIPA1L1 CLEC2D FGG KCNH5 PCDHGA11 TAS2R43 CD163 KDM6B
IRAG2 RPL3L ABCC10 EGLN3 KCNJ6 GP5 CDC6 ATAT1 HMGN3 CORO7-PAM16 SPATA31D1 CCDC91 SNCAIP ETS1 TMT1A CCL23 IL36B ARHGEF33 RAP1B ADH7 RRH MKRN2 SUMO4 LIPJ FEN1
HKDC1 RUBCN POU6F2 JCAD DYNC2LI1 CAPN1 CALCOCO2 SNX24 FAM110B PLAUR CAP1 OR1N2 POLG2 YIPF6 SLC9A4 TARS2 TRIM51G RAB14 TMPRSS11E ADGRL2 UQCC1 FMO3 SAYSD1 SPDL1 NAE1
LRRC37A3 DYRK1A ASIC5 A1CF LYZ CYP2J2 ZNF705A PTP4A1 INSL5 CLCN3 HMHB1 HTR3E MXD1 SPNS1 MMP13 TLN2 RPIA EIF2AK3 IFNA10 IFNA17 GNAT3 TMEM31 OR4K15 TAS2R31 CGGBP1
KLHL20 RNF141 HEPACAM2 PPP3R1 SLC10A6 SOCS5 CIBAR1 ABHD4 OR5D16 MYRFL FBN2 ZBTB38 ZC2HC1B ZBED8 SNX7 ORC5 HTR3B RANBP3L NIP7 DUXA TXLNB MRPS9 YAP1 IMPG1 GFRA1
STAB2 CEP290 FABP9 LIX1 ZNRF2 GRAMD2B ACP3 TTC8 TPO MMP26 RPS27 CPB1 ARPP19 DUSP18 TRAK2 KRTAP4-1 UHMK1 TTR CCDC14 OR8J1 ARMC1 KCNJ13 WSCD2 NOP14 GRK4
SLC9A8 UBXN10 UBE2Z TRMT10A MECP2 SOFU1 RPS12 PCDHB7 KCNB2 CCR5AS PRSS37 PMS1 SAP30BP RECQL5 OR2T5 SLTM YARS2 PHF20 SMC4 OR1C1 OR52E4 TMEM94 LONP2 TUBB6 MEP1A
PLK5 BRINP3 OR4K5 VEGFB PSG6 SLC25A27 CYP39A1 LOX SLC25A21 KNL1 SERPINB13 RAVER2 TMEM109 PDE10A MLF1 RBM47 GRXCR2 BRIP1 RNPS1 NUTM2G KCNJ8 H2AC4 CDKL3 MYOM1 ROBO1
SP8 TSBP1 GANC DAD1 NSFL1C PYGO2 NOLC1 PDE6C TNFSF8 ZBTB10 SENP8 PFDN6 LYZL1 ZYG11B OR52A5 CYBB SLIT2 LOC107985101 NCBP1 TSTD2 ADAMTS18 MRPL19 RAB36 EPX CFAP53
PCDHGA3 SHCBP1 RAB6C SLC22A7 ITGB5 DROSHA KIAA1958 NT5E SCP2D1 ZNF90 OR4A47 NUBPL NCAM1 SLC2A14 DTX3L RAB3GAP1 MUC7 OTUD6A RIC3 OPN3 TLR3 ARL9 PCSK5 OR6C6 CNTRL
EPB41L4A YPEL5 DMTF1 PLRG1 PCDHGB5 SNRPA ANKRD66 UQCR10 ZMAT5 CAPN10 MUC17 TAS2R8 WDR41 SLC35G4 BAG3 CASP6 TDRD6 SLCO2B1 GNL3L WDPCP PRKAR1A OGFOD3 HEXD WBP2 LAMB1
PRSS23 CDKL2 BCAS1 OR11G2 OR5H14 DNAH14 PROC RAD54B RPL15 SUGT1 MIA3 OR4C5 TENT4B GKAP1 ARL10 PPP1R9A MIPOL1 LACTB EDARADD RESF1 EEF2K RAD18 MORN3 PIRT ZNF391
BCKDHB CAPNS2 HIP1R TANK UGT1A3 DNASE1 CASP10 RPS26 DNASE2B KRTAP20-3 RBMS2 SNRNP40 CASP9 CCSER1 SCHIP1 ITPRIP MTPN SYTL5 TAS2R9 MAPRE3 TNS4 ODF4 TMEM156 ZNF224 GLIPR1
SLC39A9 OCRL FCGBP DGKB CTLA4 KLRK1 AIFM1 IGFBP5 ANAPC4 ZBBX GADL1 PDHB CC2D2B B4GALT2 GCG POGZ OR2A7 MYH8 EXOSC8 ZSWIM4 SRPRB LOC101928965 CYP2D7 TMEM45A ARHGEF6
RABGAP1L NPEPL1 EXO5 ASXL3 WNK2 SLAMF8 PPIH CYP7B1 DHX38 BPY2C OR10W1 PRKAG1 SSX3 SSBP3 ELP4 IMMP1L CLEC2A OR4A5 KLK2 BAALC RPE65 OR5T2 EIF3F STXBP3 OR10A7
SST SIX3 KCNV2 MAGEB4 SYN1 CCDC148 PKP4 RTL3 ABHD16A CENPN GRHL3 SMIM44 RPL37A TGFB2 NPIPB3 NPIPB4 ARHGAP11A EXOC4 CYBRD1 MAP3K13 DCAF17 CHST11 OR5K4 NR2E3 TLR4
OR8U3 TXNDC15 TNIP3 KLHL8 OR8K1 SLITRK4 SLC35F5 NRP2 VN1R5 DHDDS ELMO2 RBMX2 CD2 CPLX4 CRIPT MACIR GIGYF2 GPX5 LECT2 GOLGA4 KRTAP7-1 GP9 OR2M4 TNFRSF1B OR5F1
CLRN2 TMED10 TMEM63B MON1B TMEM17 COL19A1 WASHC4 MS4A1 KLF17 CASP12 PCDHA9 CCDC190 CPB2 OR9I1 INSC PCGF5 OR4E1 TUBE1 KIN H2BC11 BCAS2 CHML FMOD ZCCHC3 ARL5C
ZNF48 ATP6V1G2 XAGE1A AMTN TEX12 CCDC179 TECTB OAZ1 MRPS6 ABCA6 PERP TMCO2 OR2I1 SERPINI2 PSMB9 LSM8 HAUS4 RAB32 TMEM167A MAPRE2 IRF9 POP5 MCU FKBPL POU2AF2
LIMK1 PRPF38B OR5C1 RTKN2 MMAA GCNT3 VCL ITGA9 CIROZ HSD17B12 NUDT4B CLDN34 UFM1 KRTAP21-3 SEMA6D OOEP CYYR1 OR8D4 COPS5 COL6A6 HPGD STOML3 AFF3 RP1L1 TRPA1
ACACA TADA2A GPR34 FRG2B FRG2 ARHGAP10 CCDC171 BIRC6 ZNF581 ZNF580 TRMT11 NGLY1 SLC22A24 AKR1C2 FBXW12 KRTAP11-1 RAB33B OLIG1 RARB TREML2 MRPL1 OR10A6 SCAND1 CBY2 EPHB6
SIX6 PRICKLE1 CASP1 AGMO GATC TRIAP1 DGKA SCML4 FANCM FKBP3 CASP8AP2 UTY TOMM5 HPDL SSU72L6 DEGS1 PLXDC1 DCUN1D3 ERI2 BUB1B SMIM26 SGCD CAV2 PCDHA10 CRISPLD2
OR7A5 OR7C1 PDPR MOGAT3 ZNF107 CADM3 NTS OR1Q1 COX16 SSU72L3 SSU72L5 IFNL2 SERTAD4 KRTAP19-2 CENPK PPWD1 MGME1 FABP4 CRTAM SRSF3 KIF24 OR52L1 TEX36 OR13C5 MIMS1
RNMT GSTA1 ZNF729 CRIPTO3 TPD52L3 ERCC1 CMC4 IL2 LGSN RPL34 ARL14EPL SLC25A48 MCM3 LEAP2 STAC ARHGAP31 FRMD4A RGN MINAR2 TTC17 MTARC2 ELMOD3 APEX2 MRNIP LY6K
UTP14C PRR20E APOBEC3B WDR17 SIRT5 RUNDC3A ZFP42 MTERF1 VSTM2A OR6C70 CA5B IL31RA CEBPZOS KLRC2 SLC30A9 ZMIZ2 SLC38A3 FUT8 ALPK2 TMEM141 HEPH PDLIM5 OR2T11 CDK6 PDE4A
RASSF3 RAP1A HPX ACMSD MYOCOS FAM186B NIPSNAP3B H2BC21 H2AC20 ZSCAN5B IFNA8 UGT2A3 TAF5 GLRX5 CGNL1 LRRC2 TMPRSS11F MYH1 TEX101 ACOT4 CCL13 FABP2 SOS1 P2RY1 CYP4A22
KRR1 TRHR OR10J5 CHCHD5 LSM12 KLRF2 TAS2R13 RBCK1 QSER1 SMIM17 HLA-DRB1 SCN9A NPHP1 PTPRR GOSR2 ZNF30 SHOC2 OR4D1 VSIG4 TMEM106A SPAG1 FCRL5 TIGIT RALYL SCN1A
OR10C1 MAGEB18 CTSS UNC5B CCDC30 COMMD5 SNX15 FAM3C MAGEE2 LRRC3B ADO SOWAHA FGL2 SECISBP2 PLIN1 STIL SPANXA2 NAA40 GPATCH1 MGST3 ACSM6 IL17B SEPTIN8 STMND1 PELI3
SEC61A1 OAZ3 IFNAR2 PHC1 ZNF395 SPACA3 CHRNB2 TSSK2 FERMT2 TBC1D7 TTLL10 CNEP1R1 TUBGCP4 LCE7A LIN37 KLK9 GTF2E2 TP53BP2 DCAKD MAP3K19 SLC35A3 FOXQ1 IL17F FAM43B MAPK14
CNPY3 MARCHF8 MCHR2 SLC22A9 PSMA7 SLC36A3 OAS1 DRC8 POM121C ITGAL C1QTNF3 CEP41 SEC61A2 DNAJB13 MACO1 TSLIG3A PRR27 SLC36A1 ASPSCR1 FAM184A FASTKD3 DBI DPPA3 GPR22 METTL25
CASP4 DDX50 PAAF1 ZC3H14 OR8D2 ARG2 INPP4A FEZ2 GALNT15 NECTIN4 EXOC1L TMEM86A NIM1K GLRB FTO CDCA2 SLC13A1 UGGT1 MOGAT2 TEDDM1 KLRC4 CHLSN PRL NFKB2 LSM11
NSF KRTAP19-4 FNBP1L NRL ANGPTL1 CRISP3 GLYATL1B MRPL33 SLC25A46 CCDC191 ZMYM3 GSTA2 PPARGC1B E2F4 TMIGD3 CARD14 KIF7 HBP1 OPRM1 MCRS1 PRPF40B FANCD2 PTN PAGE4 KCNJ1
TASL PDP2 ABCF1 GPR52 LMOD1 ARL13A CLEC2L CNOT7 ADTRP OR1J1 NFATC2 RNF17 TP63 ASCC1 DIPK2B GYS2 THRSP CD83 SCGB1A1 PDAP1 BUD31 MOV10L1 PRDM9 CPED1 TKT
CDH19 ACSM3 SLC4A1 EEFSEC ZNF239 RTN4 SGCG ANO5 FAM24A TBC1D22B DEFB126 DUS4L COG7 IFTAP GTSF1L LXN LIMS1 DEFB103B CRCP HCFC1 SS18L2 GCC2 MTMR2 PRAMEF26 LPP
ARLN MYH4 PSORS1C1 VSIG2 SLC9C2 SPDYE6 VPS25 STEEP1 PANX3 LAMB4 SGK1 ABRACL SLC4A4 SLC25A18 WNT8A PTCD1 CCT5 ATPSCKMT OPN5 MSRA RPS6 FAM170A SIGLEC1 UBE2Q2 MED12
CEP170 POMZP3 PPP1CB RRP1B ASB5 RASA2 ZNF451 RTL8C SNAPC1 PCDHAC1 DOC2A BCL2L14 BHLHE22 MINDY4 SERPINF1 IMMP2L MLLT11 HSD17B6 WASH8P IFT57 SLC25A15 SETD7 FASTKD1 RPS10-NUDT3 UBXN4
FAAH2 PNKD NDNF ZNF100 CNOT6 BHMT SIPA1L2 IL22 HNRNPC FGB MINDY4B ZNG1F PDHA2 ISOC1 PAMR1 EPAS1 OR14K1 SLC18B1 CHORDC1 KCNJ2 TRIM68 GABRG3 PACC1 PKN2 SLC40A1
RACGAP1 SAA2-SAA4 OR12D3 PGC OR10AG1 SCYGR10 TRMU ZFPM2 MAGED2 KRTAP5-7 CRACR2A ST6GALNAC3 UGT1A7 MRPL4 VEPH1 TGFBR1 CNBD1 ATXN7L3B EIF1AY SC5D IRAK4 NCF1 STARD3NL CNIH4 COG5
DDI2 H2AL3 H2AC7 STRIT1 EPCIP CRABP1 ANGPTL7 PHF8 SART3 SPDYE11 SPDYE17 SPDYE12 TRIM49D2 OR4K1 NUF2 BPIFB4 GIMD1 ARHGEF10 CDSN HAUS5 UBAP2L KLF8 BPIFA3 CKS1B SHC1
DNAJC10 TNFAIP2 LDHB GREM1 MYEF2 KRTAP3-1 GSG1 ADH1B RREB1 RNASEK WDR64 TOX KRTAP3-2 ASF1A MID1IP1 GNRHR BDH2 SREK1IP1 ZMYND11 IL36A SLFN12L OPN1SW P4HA1 WIF1 NLN
OR2B2 TMC1 LSMEM1 SPICP3 NCOR1 RAB5A MYNN AEN PIGV STAP1 PRR5L DKC1 TTC21B CORT SLC5A2 AGPAT4 RAB3D DPM2 VPS13C CEP15 MARCHF7 ACACB BPGM SLC17A4 PLCZ1
LOC105378220 CFAP70 ARMCX1 MSTN TRIT1 CRB1 GPAT2 OR4D2 PF4V1 SYNJ1 REXO2 OGN PDE6H PHYH SNAPC2 INIP CADPS2 GLIPR1L2 LY6G6F LY6G6F-LY6G6D TLCD5 OR2T27 TAAR5 RAB43 FXR1
TAF1 CNGA2 CYP19A1 DPH2 SUGCT CCM2 INTS8 GNAI1 PRRG1 ATG13 RESP18 CCDC186 KDM4E OR6C75 SGO2 MS4A8 MIX23 MATN4 TRIM64 CCP110 ANKRD42-DT MUCL3 AMY2B ZNF136 INSL4
CCDC178 AKR1B15 USP17L1 TAGLN3 ERMN TUBB MDC1 RASGRP4 SELENOM ENO2 OR2L3 DNAJC1 SPATA31D4 SPATA31D3 PPP3CC GAGE12B LARGE1 CD1E OR2L5 OR5AL1 HPRT1 GUCA1C SNX27 TBC1D32 LEFTY1
CLTC TMEM258 CUL9 RSPH4A OR2L2 GAPT HPR AMMECR1L IFT88 PHKG2 TTC36 PRXL2A HAT1 LYSMD3 ADGRV1 MED23 ENPP3 SULT1B1 SMIM15 KRT26 BRS3 MAMDC2 MTMR11 OR51A4 BMP4
PSMA4 BMX SEC16B KLHL13 LCE6A MGAT4A KBTBD11 WDR45 SEC13 RXFP2 NECTIN3 ATP10D COL28A1 IL6ST TBC1D2 H2AC19 DUSP11 CPA6 SLC1A7 NSG1 ZNF217 CACNB2 MRPL44 OLFML1 PLSCR5
C8A FAABTP OR1B1 NDUFS3 GINM1 PRP4K PARP11 CROT NDUFC1 CLRN1 ZIM3 LETMD1 LILRB1 TXLNA UGT2B15 SLC16A12 ZNF707 MAB21L2 DMRTC1B CASP3 CDKL1 KBTBD12 CDH10 NR3C1 COG6
NCOA1 C3AR1 AGA DUSP19 RCOR3 PPA1 PPP3CB MRPS35 LIPN MAGEB1 ARID3C RTP5 TMEM170B SDR42E1 CHGA CCT2 ELP5 CLIP4 BIRC2 TYRP1 SPDYE18 ZNF852 WFDC11 PCDH10 LRRC17
IZUMO1 RBM41 NUTM2B NUTM2A IL20RB ZNF35 OR5D13 NUTM2D KCNV1 TEX264 MARK4 GJD3 CMKLR1 SPOPL MAP3K7CL PCBP2 CYP27A1 PRR9 MYPN OR7G2 RPS6KC1 HLA-DQA2 IZUMO3 CHRFAM7A NABP1
CDY1 CDY2A IL12A ITPA LACTB2 CD226 GSDMC DHRS2 MC2R FAM153A G2E3 FAM13B UFSP2 PCDHAC2 MAP2K5 MRTO4 ARHGEF9 FOXO4 SLC38A11 SHLD2 KCMF1 IMPACT ZFYVE27 SLC26A9 PXDNL
IGIP GOT1L1 RNF212B CYGB ANAPC13 DCLRE1A NHLRC2 TAFA2 EYA2 MOGAT1 KRTAP13-2 CHRM5 KIFAP3 SMARCD3 BEX4 METTL22 IFNA4 DCAF10 ARL14EP SLC25A31 KLHDC8B CXCR4 CABLES1 TM2D1 MX1
DDX20 SEC24A LPGAT1 KCND1 H2BC13 GPR32 DEFB110 CLCA1 OR6B1 RBM34 RNASE7 EI24 ADH1C NRK GNRH2 DNAJA1 APTX HSPA2 LZIC TPGS1 BRAF AKAP13 FHL2 GFOD2 NFIB
SOX14 DNAJA3 CCDC180 KLC3 NLRP4 TRIM61 NEK1 KLB MRPS31 PSKH2 LANCL1 QPCT NYAP2 BAAT DERA TUSC3 CYP3A43 HSPB3 ZSCAN12 HVCN1 PLSCR2 STATH PCDHGB7 BMP5 KRTAP21-1
RGSL1 TMLHE TMEM101 CCL8 UBC PCDHB9 RAG2 OR2J2 ACTMAP PATE3 CRISP1 PLAAT1 LAMTOR3 TIPARP BTN1A1 RAB5B OR13G1 BMPR1B OR4Q3 PKP1 SLC39A10 AACS REG1A ABCC1 OTX1
PCDHB5 AKR1C8 P2RX3 RPL26L1 TIRAP CSN1S1 GUCY1B1 RBP4 LTV1 DCBLD1 UBE2I KBTBD2 IFIT1B PTCHD4 FBXW10 OR4K14 INTS2 IVL CLDN8 ZNF223 KAT14 COMMD9 OR52N4 NAALAD2 FANCL
RBBP6 CES5A NDUFAF5 AGGF1 SMARCA5 CWC27 MYDGF GOLPH3L CFAP299 SPANXB1 DYNAP OR10G6 HIF3A ZC3H15 XRCC5 KRTAP5-10 ERCC6L2 OCIAD1 SLCO1B3-SLCO1B7 PARP16 ARHGAP11B TRAF1 PGAM4 AKNA ACOT13
TDP2 NCK2 SYNDIG1 OR2T8 ERG ZFAND6 CACNG6 NPVF FGF12 PTCRA TUBG2 ZNG1B DSG1 CDRT4 MYG1 PBOV1 OR10G7 TARP SPCS2 MBNL2 SUCLG1 LETM2 SPANXN4 PPP2R3C BAG4
NMRK2 RNF152 IL34 VPS41 RPL27 OXR1 NOX3 RFESD KRT28 MGST1 PPL PPP2R5B RBM27 SEC62 ZNF233 ZNF718 KRTAP6-2 ZBTB35 EIF4EBP2 FBXO16 NR0B2 ABI3BP ATG12 DEFB105A GOLGA8B
DUXB OR2T1 PSMD7 GNPDA1 SPINT2 TMTC3 HFE TTBK1 OR10J1 IARS2 TRIM24 LINC02210-CRHR1 RFC3 MAGEB10 AIF1 NLRP10 A2M CACNA1D UGT2A2 NOC3L MYOCD

Set: ZNF652
zinc finger protein 652.  (NCBI Entrez Gene Database, 22834)
Link: https://ncbi.nlm.nih.gov/gene/22834
